Organism: Mus musculus
Source: miEAA, NPInter precursor

microRNAs (4):
mmu-mir-148a, mmu-mir-27a, mmu-mir-152, mmu-mir-148b

microRNA set: Gm14251
